primary pulmonary hypertension
Drosophila melanogaster, Alliance of Genome Resources disease annotations

A chronic pulmonary heart disease characterized by an increase of blood pressure in the pulmonary artery, pulmonary vein, or pulmonary capillaries, among others, has symptoms shortness of breath, dizziness, fainting, leg swelling.

Identifier: DOID:14557
Synonyms: familial primary pulmonary hypertension; heritable pulmonary arterial hypertension; idiopathic and/or familial pulmonary arterial hypertension; idiopathic pulmonary arterial hypertension; idiopathic pulmonary hypertension; idiopathic pulmonary hypertensions
Parent terms: is a digenic disease; is a chronic pulmonary heart disease; is a pulmonary hypertension
Evidence codes: IEA electronic annotation

Associated genes (15):
- AdoR (Adenosine receptor): implicated via orthology, IEA based on Adora2a (Mmu)
- SerT (Serotonin transporter): implicated via orthology, IEA based on SLC6A4 (Hsa)
- CG11658 (uncharacterized protein): marker via orthology, IEA based on FBXO32 (Hsa)
- Sox15 (Sox box protein 15): marker via orthology, IEA based on SOX17 (Hsa)
- fzo (fuzzy onions): marker via orthology, IEA based on MFN2 (Hsa)
- RyR (Ryanodine receptor): implicated via orthology, IEA based on RYR1 (Hsa)
- htl (heartless): marker via orthology, IEA based on FGFR2 (Hsa)
- Mad (Mothers against dpp): implicated via orthology, IEA based on SMAD9 (Hsa), Smad9 (Mmu)
- Marf (Mitochondrial assembly regulatory factor): marker via orthology, IEA based on MFN1 (Hsa), MFN2 (Hsa)
- Task6 (TWIK-related acid-sensitive K[+] channel 6): implicated via orthology, IEA based on KCNK3 (Hsa)
- anne (anne boleyn): implicated via orthology, IEA based on ATP13A3 (Hsa)
- emc (extra macrochaetae): marker via orthology, IEA based on ID1 (Hsa)
- btl (breathless): marker via orthology, IEA based on FGFR2 (Hsa)
- Task7 (TWIK-related acid-sensitive K[+] channel 7): implicated via orthology, IEA based on KCNK3 (Hsa)
- wit (wishful thinking): implicated via orthology, IEA based on BMPR2 (Hsa), Bmpr2 (Mmu)
